hsa-miR-296
Homo sapiens, miRecords validated targets

Validated targets (2):
- BBC3 (BCL2 binding component 3): PMID 21633093
- IKBKE (inhibitor of nuclear factor kappa B kinase subunit epsilon): PMID 22114321
